Organism: Homo sapiens
Source: ChEA3 tissue library, heart
Content: genes co-expressed with the factor in samples of this tissue

Co-expressed genes (300):
CCT7, DDX10, PSMD14, PTPN2, PLPP5, GATD1, CRTC2, GNB1L, RINT1, PTK2B, RAB4B, ZNF675, NBEAL2, NTAN1, ZNF90, FAM117A, CHD7, ZNF66, ATP7A, TXNL1, ECHDC1, COG1, TMEM266, SLC18A1, GSTA10P,
CACNB4, EPHB4, IL7, SLC43A2, MICOS10-NBL1, MAB21L3, ANKRD20A19P, NAA15, AP002962.1, POLI, GMFG, INPP5B, NPRL3, SUPT4H1, TMEM161B, PAXBP1, SNRPD3, ATP6V0D1, CCDC88B, SELENOF, RAB11FIP1, PTGES3, KCNE4, VPS37A, VPS29,
ELOVL5, NBR1, ZC3H7B, LTBP3, LPGAT1, CYSLTR1, TENT5C, PCID2, RB1, RESF1, FAM53B, PIKFYVE, GSTT1, ADAR, H4C3, HLA-DQA1, RRAS, SRCAP, PLIN5, SLC2A14, NDUFV3, SAR1A, WBP4, CA1, PGM5P2,
STARD9, KREMEN1, BIRC2, SNRK, PRPSAP1, FDPS, SMARCC2, C19orf25, YBX1, RIF1, AOPEP, FER, GFI1B, CTC1, MACROH2A1, PGD, IPO5, BRWD1, ARPC5, IQGAP1, MAU2, JUNB, MCM4, RP11-286N22.8, SYNE1,
SEPTIN11, SHOC2, TCF3, NBPF9, CAD, NECTIN2, EFNA4, PTBP1, APOB, LMNB2, CPSF4, SLC25A22, IPO4, SACK1H, RRP1B, IMMT, SMARCD1, NACC1, SMARCA4, CCDC137, RNASEH2A, MYBL2, RPS2, NLE1, FSCN1,
CDCA5, TIMELESS, CDCA8, SV2A, SRC, RCC2, RCE1, FBL, SLC5A6, POC1A, CDCA4, CELSR3, GAREM2, VWCE, SLBP, CDK4, PDCD11, PAICS, KDM2B, SPRING1, NOLC1, DBN1, NELFA, PHF13, SAE1,
ERCC2, FOXM1, ZNF48, AEN, PKMYT1, SSRP1, GEMIN4, STXBP2, TRIP13, ZNF581, JPT2, CCNE1, KPNA2, DLG5, ABRACL, SF3B2, APEX1, SNRPB, ESPL1, RAD54L, CDC20, PAFAH1B3, TTLL4, PHGDH, INCENP,
CEP72, MCM7, ARHGAP39, RAB8A, MARS1, DHX34, HNRNPUL1, RAN, TK1, ARF3, RUVBL1, CALR, NOP2, PSRC1, BLMH, LIG1, IGF2BP2, PISD, TRAIP, CCT5, YARS1, LLGL1, TRAF7, RNF4, MREG,
MTA2, CCDC120, PPRC1, HMGB3, TOP1MT, KCND1, LPAR2, VANGL2, VAV2, CDC25A, RPS5, LAS1L, PPP4C, WDR5, BYSL, TRIM28, MEX3D, STX3, ZBED4, PCSK7, PTPRF, RMI2, ORC1, NKAIN1, PIAS4,
CTDP1, SNRPA, FBXL12, ALYREF, RNF44, ATIC, NCAPH, EDC3, ISG20L2, TRIP6, HIC2, PCGF2, ALDH16A1, MAPK7, TLCD3A, PLK1, NUP62, UTP18, VARS1, NUP188, ACTB, SMARCB1, GPR143, ZSWIM4, CHTF18,
PRELID1, MCM6, INA, FANCA, PCNX3, RBM15B, ACTG1, FGD1, CHEK2, VPS33B, PES1, MAP1S, ARHGEF16, AATF, DTYMK, INAVA, CCT2, TKT, DDX31, SHKBP1, APBA2, RFWD3, SKA3, LMNB1, CLDN6,
IGLON5, RPL12, SULT4A1, DPF1, HSD17B14, POLA2, PRKD2, NAT10, ZWINT, CSTF2, CHD1L, UBE2C, CDC45, REEP4, CCNB2, EIF4EBP1, NONO, PASK, CNOT3, ZMYND19, PIANP, TWNK, PFAS, GPC2, SF3A3

Transcription factor: GATAD2A (GATA zinc finger domain containing 2A)
